# MESP2 (mesoderm posterior bHLH transcription factor 2)

Organism: Homo sapiens
Source: ChEA3 tissue library, innate immunity
Content: genes co-expressed with the factor in samples of this tissue

Co-expressed genes (300):
FAM180A, HNF1A, GNMT, PARS2, BIN2P1, TTLL6, KYAT1, OR2Y1, BX072566.1, AC019185.3, AC087392.1, DUX4L33, REXO1L2P, RP11-388E23.3, KRTAP13-6P, RP11-87N24.1, DDI1, IQCF5, RPL31P9, ATP5MC1P5, RP11-347C12.8, RPS3AP32, RPL23AP30, RP11-609L3.2, COX6CP6,
SNRPEP3, CTC-224D3.1, ABCC8, CTB-167G5.3, RPL30P15, BNIP3P5, CENPUP2, IL5, RP11-1348G14.7, RP11-109N23.5, RPL7AP60, RP11-132A1.6, CKMT2, PBOV1, RP11-213G2.5, PHKA1P1, RBPMSLP, RP11-481E4.1, PSG4, AC133965.1, COL6A4P1, OR1AB1P, ERICH6B, RPS3AP54, FBXW9,
RP11-767L7.1, AC009517.2, RP11-46I8.1, ZNF812P, VDAC2P3, SLC25A5P7, RPL10AP1, RP11-700F16.2, MTND2P23, HINT1P1, ABC14-864958H18.2, RP11-178C3.6, LHCGR, IFIT6P, RPS11P7, RPL21P66, RP11-553E24.1, RP11-10G12.2, RPL7P34, AC073476.1, GOT2P2, CCNB3, RPL23AP18, CLEC20A, CPN1,
OVCH2, ZNF2, RP11-466F5.6, POLR3DP1, UBE2D3P1, AC005517.3, ARHGEF38, PPP1R3G, RP11-555H23.1, RP11-412B14.2, AC004985.12, RPLP1P11, NTAN1P2, BTF3P9, TAF9BP1, TBX19, RPS24P13, HNRNPA1P51, RP11-492D6.3, GPR21, RP11-62J1.3, NPM1P4, YWHAEP7, AC007016.3, RPL7P60,
HMGB3P22, RP1-7G5.5, RP5-1106H14.1, RP11-343H5.4, RP11-8P13.1, AIFM1P1, RP11-795A2.3, RP11-795A2.2, MYBPC1, CTC-457E21.4, RP4-800O15.3, AC004941.5, RP11-972P1.8, ALG1L3P, AC008264.4, AC068724.1, KB-1205A7.1, RP1-131F15.2, AC066692.3, MYRFL, NDUFAF4P4, FAM170A, RP11-293B20.2, H1-7, H4C10P,
CHTF8P1, PTGDR2, LRIT2, TERF1P5, MAGEA9B, RP11-176H8.3, NDUFA3P1, MYL6P3, RP3-405J10.5, RPL35P9, RP11-330C7.3, KRABD2, RP11-177A2.5, ELF5, RP1-130H16.18, GREP1, RPL7P42, KCNK12, RPL7P25, RP11-397E7.1, SLC25A15P5, CH507-152C13.4, ZNF781, RP11-114F3.5, RP11-382B18.3,
CTD-2017C7.3, RP11-39E3.4, EEF1GP8, SFTPA2, RP11-260N14.1, CTB-102L5.4, RP11-77G22.2, RPS7P12, YES1P1, GPR52, CRYZP1, WTAPP1, RP11-810O3.2, RASSF9, POLR2J2, RAD51B, DPY19L1P2, CRIP3, PDCD5P2, FAM32BP, RP11-10K17.3, UPF3AP3, RP11-631M21.7, NIPSNAP3B, RP11-578F21.1,
ALLC, RP11-124L9.1, OR7E97P, HNRNPA1P64, KRT8P24, DGKA, FMO6P, B3GALNT1P1, RP5-875O13.6, TANGO6, ETV2, EXTL1, PSG6, LINC03124, GABRR1, RPL18P10, CYP4F60P, RP11-63K6.1, RP3-415N12.1, RTN4RL1, RP1-292B18.1, AL355480.4, RP11-531F16.3, RP13-39P12.2, RNF113B,
DIS3L2, GABRB1, RP4-673D20.3, FMO9P, GAPDHP62, RP11-259P15.1, ZSCAN4, RPL10P14, RPL9P30, HNF4G, CSGALNACT1, CD300LG, TLR10, RP11-266L9.1, TSTD3P, RP11-191A15.1, AOC4P, CTD-2583A14.10, PYCR3, CLNK, RPL7P26, SUSD3, AC016894.1, ST7, SPINK2,
RMND5B, AP5S1, TBX1, RPL5P4, CTD-2651B20.5, TPM3P4, PAICSP1, UPK3BP1, FAM197Y7, HIF3A, OR6R2P, TMPPE, EFNA4, RPL23AP55, RP11-151F5.2, LIAS, ZC3HAV1L, AC007881.4, CTD-3006G17.2, CES3, RP11-118H4.1, FBXO42, SKIC2, MRPL30P1, TAT,
NME6, CTD-2651B20.4, HSPA8P15, RPL17P22, MARCHF10, PRR19, RPL29P33, VCF1, RP11-298A10.1, GRAMD2A, RP11-244E17.1, LEAP2, SPDYE21, CYP4F32P, FLG2, RPS6P20, IAPP, RP11-430L17.1, POU6F2, PRKXP1, PIWIL1, ILDR1, SNAP47, RP11-1415C14.3, CTC-543D15.1,
FLJ42102, SLC14A2, BOLL, ZNF85, PIN4P1, HMBOX1, HNRNPA1P44, SHCBP1L, C6orf163, TTC3P1, RP11-690G19.4, GINS3, NDST4, ZNF366, RP11-228M15.1, ZKSCAN4, AC097523.1, LGR6, AC004158.1, RP11-378G13.2, RP11-568J23.1, PARP3, GALT, ASB14, DUTP6
